Negative regulators of bmp signaling pathway (BMP-N)
Drosophila melanogaster, FlyBase signaling pathways

Identifier: FBgg0001084
Parent terms: subgroup of Bmp signaling pathway (BMP-MAD)

Members (41):
- Adar (Adenosine deaminase acting on RNA)
- anchor (anchor)
- brk (brinker)
- CG3632 (uncharacterized protein)
- cmpy (crimpy)
- Cul2 (Cullin 2)
- cv (crossveinless)
- Dad (Daughters against dpp)
- Dd (Dullard)
- eIF4A (eukaryotic translation initiation factor 4A)
- flw (flapwing)
- Fs (Follistatin)
- fu (fused)
- fuss (fussel)
- hiw (highwire)
- IntS8 (Integrator 8)
- IntS9 (Integrator 9)
- kek5 (kekkon 5)
- Lpin (Lipin)
- ltl (larval translucida)
- MAN1 (MAN1)
- mir-958 (mir-958 stem loop)
- mir-ban (bantam)
- nmo (nemo)
- nord (nord)
- omd (oocyte maintenance defects)
- Pp1-13C (Protein phosphatase 1 at 13C)
- Pp1-87B (Protein phosphatase 1 at 87B)
- Pp1alpha-96A (Protein phosphatase 1alpha at 96A)
- PRL-1 (PRL-1 phosphatase)
- S6KL (S6 Kinase Like)
- sgg (shaggy)
- Smurf (SMAD specific E3 ubiquitin protein ligase)
- Snoo (Sno oncogene)
- sog (short gastrulation)
- spartin (spartin)
- spict (spichthyin)
- spin (spinster)
- Tao (Tao)
- tsg (twisted gastrulation)
- Ube3a (Ubiquitin protein ligase E3A)
